Organism: Xenopus laevis
Source: Gene Ontology annotations
Aspect: biological process
Evidence codes: IEA electronic annotation

Genes annotated directly (2):
- slc25a3.S (solute carrier family 25 member 3 S homeolog): acts upstream of or within, IEA
- slc25a3.L (solute carrier family 25 member 3 L homeolog): acts upstream of or within, IEA

GO term: mitochondrial phosphate ion transmembrane transport
The process in which a phosphate ion is transported across a mitochondrial membrane, into or out of the mitochondrion.
Identifier: GO:1990547
Parent terms: is a phosphate ion transmembrane transport
